# cardiac chamber ballooning

Organism: Bos taurus
Source: Gene Ontology annotations
Aspect: biological process
Evidence codes: ISS sequence or structural similarity

The morphogenic growth in which the chambers of the heart expand in size, contributing to their shaping.

Genes annotated directly (1):
- ADPRHL1 (ADP-ribosylhydrolase like 1): involved in, ISS

Identifier: GO:0003242
Parent terms: is a growth involved in heart morphogenesis; part of cardiac chamber morphogenesis
